THRA
Homo sapiens, Harmonizome dataset MSigDB Cancer Gene Co-expression Modules

thyroid hormone receptor, alpha. The protein encoded by this gene is a nuclear hormone receptor for triiodothyronine. It is one of the several receptors for thyroid hormone, and has been shown to mediate the biological activities of thyroid hormone. Knockout studies in mice suggest that the different receptors, while having certain extent of redundancy, may mediate different functions of thyroid hormone. Alternatively spliced transcript variants encoding distinct isoforms have been reported. [provided by RefSeq, Jul 2008] (NCBI Entrez Gene Database, 7067)

Link: http://www.broadinstitute.org/gsea/msigdb/cards/MORF_THRA
Set type: co-expressed gene
Association: gene-gene associations by co-expression of genes across collections of microarray samples
Measurement: gene expression by microarray or RNA-seq

Genes (53):
- ABCA1 (ATP binding cassette subfamily A member 1)
- ABO (ABO, alpha 1-3-N-acetylgalactosaminyltransferase and alpha 1-3-galactosyltransferase)
- ADCYAP1 (adenylate cyclase activating polypeptide 1)
- AKAP3 (A-kinase anchoring protein 3)
- ATP2B2 (ATPase plasma membrane Ca2+ transporting 2)
- ATP8A2 (ATPase phospholipid transporting 8A2)
- CAMK4 (calcium/calmodulin dependent protein kinase IV)
- CCIN (calicin)
- CLOCK (clock circadian regulator)
- COLGALT2 (collagen beta(1-O)galactosyltransferase 2)
- CRHR1 (corticotropin releasing hormone receptor 1)
- CSRP3 (cysteine and glycine rich protein 3)
- CYP11A1 (cytochrome P450 family 11 subfamily A member 1)
- DDI2 (DDI proteasomal shuttling factor 2)
- DRC3 (dynein regulatory complex subunit 3)
- ELL2 (elongation factor for RNA polymerase II 2)
- ENOX2 (ecto-NOX disulfide-thiol exchanger 2)
- GLE1 (GLE1 RNA export mediator)
- HTR1E (5-hydroxytryptamine receptor 1E)
- IL4 (interleukin 4)
- KRT1 (keratin 1)
- KRT86 (keratin 86)
- MAGEA9 (MAGE family member A9)
- MYH2 (myosin heavy chain 2)
- NCKIPSD (NCK interacting protein with SH3 domain)
- NOAZFP (nucleolar atypical zinc finger)
- OR2B6 (olfactory receptor family 2 subfamily B member 6)
- PAX7 (paired box 7)
- PLEKHB1 (pleckstrin homology domain containing B1)
- PLXNA3 (plexin A3)
- PSD (pleckstrin and Sec7 domain containing)
- PSG1 (pregnancy specific beta-1-glycoprotein 1)
- PTPRS (protein tyrosine phosphatase receptor type S)
- RALYL (RALY RNA binding protein like)
- RPH3A (rabphilin 3A)
- SCAPER (S-phase cyclin A associated protein in the ER)
- SLC13A2 (solute carrier family 13 member 2)
- SLC16A5 (solute carrier family 16 member 5)
- SLC17A1 (solute carrier family 17 member 1)
- SLC17A7 (solute carrier family 17 member 7)
- SLC2A1 (solute carrier family 2 member 1)
- SRPK3 (SRSF protein kinase 3)
- STXBP5L (syntaxin binding protein 5L)
- SULT4A1 (sulfotransferase family 4A member 1)
- SYT5 (synaptotagmin 5)
- TACC2 (transforming acidic coiled-coil containing protein 2)
- TBXT (T-box transcription factor T)
- THRA (thyroid hormone receptor alpha)
- TNFRSF25 (TNF receptor superfamily member 25)
- TRIO (trio Rho guanine nucleotide exchange factor)
- TSPYL1 (TSPY like 1)
- ZNF157 (zinc finger protein 157)
- ZNF202 (zinc finger protein 202)
